von Hippel-Lindau disease
Drosophila melanogaster, Alliance of Genome Resources disease annotations

An autosomal dominant disorder caused by mutations in a tumor suppressor gene. This syndrome is characterized by abnormal growth of small blood vessels leading to a host of neoplasms. They include HEMANGIOBLASTOMA in the RETINA; CEREBELLUM; and SPINAL CORD; PHEOCHROMOCYTOMA; pancreatic tumors; and renal cell carcinoma (see CARCINOMA, RENAL CELL). Common clinical signs include HYPERTENSION and neurological dysfunctions.

Identifier: DOID:14175
Synonyms: angiomatosis retinae; Familial Cerebelloretinal Angiomatosis; familial cerebello retinal angiomatosis; Hippel-Lindau disease; Hippel-Lindau syndrome; Lindau's disease
Parent terms: is a hemangioblastoma; is a Neurocutaneous Syndromes; is a Angiomatosis
Evidence codes: IEA electronic annotation

Associated genes (4):
- CycD (Cyclin D): implicated via orthology, IEA based on CCND1 (Hsa)
- sima (similar): implicated via orthology, IEA based on HIF1A (Hsa) | marker via orthology, IEA based on EPAS1 (Hsa)
- Vhl (von Hippel-Lindau): implicated, CEA (Vhl<1>|P{UAS-hVHL.F136L}unspecified) PMID:30194449; CEA (Vhl<1>|P{UAS-hVHL.Y98H}unspecified) PMID:30194449; CEA (Vhl<1>) PMID:20388653; 3 more | implicated via orthology, IEA based on VHL (Hsa), Vhl (Mmu), vhl (Dre), vhl-1 (Cel)
- Vmat (Vesicular monoamine transporter): marker via orthology, IEA based on SLC18A1 (Hsa)
